# severe combined immunodeficiency

Organism: Homo sapiens
Source: Alliance of Genome Resources disease annotations
Evidence codes: IAGP association of genotype and phenotype; IEA electronic annotation; IEP expression pattern

A combined T cell and B cell immunodeficiency that is caused by a defect in infection-fighting immune cells resulting in individuals with non-functional immune systems.

Associated genes (15):
- IL2RG (interleukin 2 receptor subunit gamma): implicated via orthology, IEA based on il2rga (Dre) | implicated, IAGP PMID:7557965
- CD3D (CD3 delta subunit of T-cell receptor complex): implicated, IAGP PMID:14602880
- IL2 (interleukin 2): marker, IEP PMID:2342538
- ADA (adenosine deaminase): implicated, IAGP PMID:8227344
- RFXANK (regulatory factor X associated ankyrin containing protein): implicated, IAGP PMID:12618906
- DCLRE1C (DNA cross-link repair 1C): implicated, IAGP PMID:11336668
- IL7R (interleukin 7 receptor): implicated, IAGP PMID:9843216
- JAK3 (Janus kinase 3): implicated, IAGP PMID:7659163; IAGP | implicated via orthology, IEA based on jak3 (Dre)
- PRKDC (protein kinase, DNA-activated, catalytic subunit): implicated via orthology, IEA based on Prkdc (Rno), prkdc (Dre)
- PTPRC (protein tyrosine phosphatase receptor type C): implicated, IAGP PMID:11145714
- RFX5 (regulatory factor X5): implicated, IAGP PMID:7744245; IAGP PMID:9401005
- RAG2 (recombination activating 2): implicated, IAGP PMID:8810255 | implicated via orthology, IEA based on Rag2 (Rno)
- RAG1 (recombination activating 1): implicated via orthology, IEA based on Rag1 (Rno) | implicated, IAGP PMID:8810255; IAGP PMID:9630231
- ZAP70 (zeta chain of T cell receptor associated protein kinase 70): implicated, IAGP PMID:8124727
- TAPBP (TAP binding protein): implicated, IAGP PMID:12149238

Further genes annotated to more specific terms (18):
- ADA2 (adenosine deaminase 2)
- AK2 (adenylate kinase 2)
- BCL11B (BCL11 transcription factor B)
- CARD11 (caspase recruitment domain family member 11)
- CIITA (class II major histocompatibility complex transactivator)
- CORO1A (coronin 1A)
- CTPS1 (CTP synthase 1)
- FOXN1 (forkhead box N1)
- IKBKB (inhibitor of nuclear factor kappa B kinase subunit beta)
- LCK (LCK proto-oncogene, Src family tyrosine kinase)
- NHEJ1 (non-homologous end joining factor 1)
- ORAI1 (ORAI calcium release-activated calcium modulator 1)
- PSMB10 (proteasome 20S subunit beta 10)
- PSMB7 (proteasome 20S subunit beta 7)
- RFXAP (regulatory factor X associated protein)
- STIM1 (stromal interaction molecule 1)
- TAP1 (transporter 1, ATP binding cassette subfamily B member)
- TAP2 (transporter 2, ATP binding cassette subfamily B member)

Identifier: DOID:627
Synonyms: Bare Lymphocyte Syndrome; bare lymphocyte syndromes; combined T and B cell inborn immunodeficiency; familial reticuloendothelioses; Familial Reticuloendotheliosis; SCID
Parent terms: is a combined immunodeficiency; is a Infant, Newborn, Diseases; is a DNA Repair-Deficiency Disorders
Child terms with annotated genes: MHC class I deficiency (3); Omenn syndrome (5); X-linked severe combined immunodeficiency (1); coronin-1A deficiency (1); reticular dysgenesis (1); T-cell immunodeficiency, congenital alopecia, and nail dystrophy (1); severe combined immunodeficiency 105 (1); immunodeficiency 121 (1); severe combined immunodeficiency 124 (1); severe combined immunodeficiency with sensitivity to ionizing radiation (1); severe combined immunodeficiency, autosomal recessive, T cell-negative, B cell-negative, NK cell-positive (3); severe combined immunodeficiency 104 (3); immunodeficiency 22 (1); immunodeficiency 24 (1); immunodeficiency 48 (1); immunodeficiency 11A (1); immunodeficiency 15B (1); immunodeficiency 26 (1); immunodeficiency 10 (1); immunodeficiency 19 (1); immunodeficiency 9 (1); immunodeficiency 49 (1); adenosine deaminase deficiency (2); MHC class II deficiency (4)
